D-aspartate import across plasma membrane
Sus scrofa, Gene Ontology annotations

The directed import of D-aspartate from the extracellular region across the plasma membrane and into the cytosol.

Identifier: GO:0070779
Synonyms: D-aspartate import into cell; D-aspartate uptake
Parent terms: is a D-aspartate transmembrane transport; is a amino acid import across plasma membrane
Aspect: biological process
Evidence codes: IBA biological aspect of ancestor; IEA electronic annotation

Genes annotated directly (2):
- SLC1A1 (solute carrier family 1 member 1): involved in, IEA
- SLC1A3 (solute carrier family 1 member 3): involved in, IBA; IEA
